Gene list: DDIT4-AS1
Species: Homo sapiens
Database: Enrichr library lncHUB lncRNA Co-Expression
Set type: genes whose expression correlates most with the named gene across public RNA-seq samples
Resource: https://amp.pharm.mssm.edu/lnchub/

Genes (100):
- NDRG1 (N-myc downstream regulated 1)
- SIK1B
- HCAR2 (hydroxycarboxylic acid receptor 2)
- PNCK (pregnancy up-regulated nonubiquitous CaM kinase)
- GJB3 (gap junction protein beta 3)
- GALNT14 (polypeptide N-acetylgalactosaminyltransferase 14)
- TPI1 (triosephosphate isomerase 1)
- IL4R (interleukin 4 receptor)
- IL20RB (interleukin 20 receptor subunit beta)
- TNFRSF1A (TNF receptor superfamily member 1A)
- TNIP1 (TNFAIP3 interacting protein 1)
- HILPDA (hypoxia inducible lipid droplet associated)
- KRT5 (keratin 5)
- CLMB (calcimembrin)
- IER5 (immediate early response 5)
- ITPRIP (inositol 1,4,5-trisphosphate receptor interacting protein)
- GPR87 (G protein-coupled receptor 87)
- TGFA (transforming growth factor alpha)
- SLC16A3 (solute carrier family 16 member 3)
- CDK18 (cyclin dependent kinase 18)
- ENPP3 (ectonucleotide pyrophosphatase/phosphodiesterase 3)
- YBX3 (Y-box binding protein 3)
- ULBP2 (UL16 binding protein 2)
- BNIP3 (BCL2 interacting protein 3)
- ANXA8 (annexin A8)
- TMEM45A (transmembrane protein 45A)
- ERO1A (endoplasmic reticulum oxidoreductase 1 alpha)
- PGAM1 (phosphoglycerate mutase 1)
- COL7A1 (collagen type VII alpha 1 chain)
- KCTD11 (potassium channel tetramerization domain containing 11)
- IKBIP (IKBKB interacting protein)
- PGAM4 (phosphoglycerate mutase family member 4)
- OSMR (oncostatin M receptor)
- POFUT4 (protein O-fucosyltransferase 4)
- EFNB1 (ephrin B1)
- TCAF2C (TRPM8 channel associated factor 2C)
- SNAPC1 (small nuclear RNA activating complex polypeptide 1)
- ZNF395 (zinc finger protein 395)
- BHLHE40 (basic helix-loop-helix family member e40)
- COXFA4L2 (cytochrome c oxidase hypoxia associated subunit FA4L2)
- KRABD3 (KRAB domain containing 3)
- SPAG4 (sperm associated antigen 4)
- FSCN1 (fascin actin-bundling protein 1)
- FAM110C (family with sequence similarity 110 member C)
- SIK1 (salt inducible kinase 1)
- SLC2A1 (solute carrier family 2 member 1)
- ADM (adrenomedullin)
- IGFBP3 (insulin like growth factor binding protein 3)
- KRT17 (keratin 17)
- PPP1R13L (protein phosphatase 1 regulatory subunit 13 like)
- RNF149 (ring finger protein 149)
- CD70 (CD70 molecule)
- SMIM3 (small integral membrane protein 3)
- S1PR5 (sphingosine-1-phosphate receptor 5)
- SACK1A (scaffolding CK1 anchoring protein A)
- SEMA4B (semaphorin 4B)
- PGF (placental growth factor)
- TRIP10 (thyroid hormone receptor interactor 10)
- ERRFI1 (ERBB receptor feedback inhibitor 1)
- ARRDC2 (arrestin domain containing 2)
- PFKP (phosphofructokinase, platelet)
- CDH3 (cadherin 3)
- PGK1 (phosphoglycerate kinase 1)
- PKM (pyruvate kinase M1/2)
- EDARADD (EDAR associated via death domain)
- HCAR3 (hydroxycarboxylic acid receptor 3)
- GNA15 (G protein subunit alpha 15)
- UBC (ubiquitin C)
- C10orf55 (chromosome 10 putative open reading frame 55)
- P3H2 (prolyl 3-hydroxylase 2)
- DEPP1 (DEPP autophagy regulator 1)
- NOL3 (nucleolar protein 3)
- P4HA1 (prolyl 4-hydroxylase subunit alpha 1)
- APOL1 (apolipoprotein L1)
- SNX33 (sorting nexin 33)
- FGF11 (fibroblast growth factor 11)
- EDN2 (endothelin 2)
- GJB5 (gap junction protein beta 5)
- NNMT (nicotinamide N-methyltransferase)
- CA9 (carbonic anhydrase 9)
- A4GALT (alpha 1,4-galactosyltransferase (P1PK blood group))
- LAMB3 (laminin subunit beta 3)
- DDIT4 (DNA damage inducible transcript 4)
- ANXA2 (annexin A2)
- PLOD2 (procollagen-lysine,2-oxoglutarate 5-dioxygenase 2)
- BNIP3L (BCL2 interacting protein 3 like)
- ANXA8L1 (annexin A8 like 1)
- SLC6A8 (solute carrier family 6 member 8)
- ENO1 (enolase 1)
- TCAF2 (TRPM8 channel associated factor 2)
- S100A16 (S100 calcium binding protein A16)
- DUSP7 (dual specificity phosphatase 7)
- ANGPTL4 (angiopoietin like 4)
- LDHA (lactate dehydrogenase A)
- EGLN3 (egl-9 family hypoxia inducible factor 3)
- TSC22D3 (TSC22 domain family member 3)
- P4HA2 (prolyl 4-hydroxylase subunit alpha 2)
- EHD2 (EH domain containing 2)
- MTFP1 (mitochondrial fission process 1)
- BTG1 (BTG anti-proliferation factor 1)
